cleavage furrow
Gallus gallus, Gene Ontology annotations

The cleavage furrow is a plasma membrane invagination at the cell division site. The cleavage furrow begins as a shallow groove and eventually deepens to divide the cytoplasm.

Identifier: GO:0032154
Parent terms: is a plasma membrane region; part of cell division site
Aspect: cellular component
Evidence codes: IBA biological aspect of ancestor; IEA electronic annotation; ISS sequence or structural similarity

Genes annotated directly (11):
- RAB11A (RAB11A, member RAS oncogene family): located in, IEA; ISS
- EXOC7 (exocyst complex component 7): is active in, IEA
- RHOC (ras homolog family member C): located in, IEA; ISS
- ARF6 (ADP ribosylation factor 6): located in, ISS; IEA
- RHOA (ras homolog family member A): is active in, IBA
- SPIRE2 (spire-type actin nucleation factor 2): colocalizes with, IEA
- DIAPH3 (diaphanous related formin 3): is active in, IEA
- PDXP (pyridoxal phosphatase): colocalizes with, IEA
- LOC429032 (rac GTPase-activating protein 1-like): is active in, IBA
- MASTL (microtubule associated serine/threonine kinase like): located in, IEA; ISS
- MYH9 (myosin, heavy chain 9, non-muscle): located in, IEA; ISS PMID:1912569

Genes annotated directly: located in, IEA (21):
CEP55 ECT2 HMCN1 HTR3A LIMA1 LOC107051263 MYH10 NDE1 NF2 PKN2 PKN3 PSD PSTPIP1 RAB21 RALA SEPTIN2 SEPTIN2L SEPTIN6 SEPTIN7 SSH1 SVIL

Genes annotated directly: is active in, IBA | located in, IEA (6):
MYLK, RAB11FIP3, RAB11FIP4, RACGAP1, STAMBP, ZFYVE19
